15-hydroxyicosatetraenoate dehydrogenase activity
Canis lupus familiaris, Gene Ontology annotations

Catalysis of the reaction: NAD(P)+ + (15S)-15-hydroxy-5,8,11-cis-13-trans-icosatetraenoate = NAD(P)H + H+ + 15-oxo-5,8,11-cis-13-trans-icosatetraenoate.

Identifier: GO:0047034
Parent terms: is a oxidoreductase activity, acting on the CH-OH group of donors, NAD or NADP as acceptor
Aspect: molecular function
Evidence codes: IEA electronic annotation

Genes annotated directly (1):
- HPGD (15-hydroxyprostaglandin dehydrogenase): enables, IEA
